Organism: Mus musculus
Source: MSigDB 2026.2.Mm, GO biological process

Members (169):
Aacs Abat Actc1 Actg2 Adcy7 Adh1 Adh7 Adipor2 Alad Alas1 Aldh1a1 Aldh2 Apobec1 Ar Arsa Atp5f1a Avp Bak1 Bcl2 Birc2 Car3 Cartpt Casp3 Casp8 Casp9
Cat Cbl Ccl2 Ccl7 Ccnd1 Cd14 Cdk1 Cdo1 Chrna7 Chrnb2 Cldn1 Cldn18 Cldn3 Cldn5 Cnr1 Cpt1a Creb1 Crh Crhbp Crhr1 Cybb Cyp7a1 Dagla Dbh Dmap1
Dnmt3a Drd2 Drd3 Eef1b2 Eef2 Elk1 Eps8 Faah Fgf15 Fgf2 Fos Fosb Fyn G6pd2 G6pdx Gabbr1 Gal Gata3 Gfap Ggh Gk Glra1 Glra2 Glra3 Gnrh1
Got2 Grin1 Grin2a Grin2b Grin3a Gstp1 Hcrt Hmgcs2 Hoxa1 Hpgd Hspa8 Htr1b Igf1 Igf1r Il2 Irs1 Itpr2 Jun Kcnmb1 Lct Lep Mir10a Mir10b Mir145a Mir152
Mir154 Mir200a Mir296 Mir29c Mir30a Mir30e Mir339 Mir362 Mir496a Mir9-1 Mir9-2 Mir9-3 Mstn mt-Co2 mt-Cytb mt-Nd4 Myd88 Ncam1 Nlrp3 Nppc Npy5r Nr0b2 Ntrk3 Oprd1 Oprk1
Oprl1 Oprm1 Oxct1 Penk Phb1 Pnoc Polb Ppara Prkaa1 Prkca Prkce Psmd14 Pten Pth Rara Rgs2 Rpl15 Rps6 S100b Sdf4 Shh Sirt1 Slc23a2 Slc2a4 Slc6a3
Sod1 Sod2 Spi1 Srebf1 Star Tacr1 Tat Tbxa2r Tbxas1 Tdo2 Tgfb1 Th Tlr4 Tnfrsf11a Trh Trp53inp1 Unc79 Usp46 Vhl

Gene list: GOBP_RESPONSE_TO_ETHANOL
response to ethanol
Exact source: GO:0045471
